Organism: Homo sapiens
Source: miEAA, NPInter mature

microRNAs (32):
hsa-miR-29a-3p, hsa-miR-29c-3p, hsa-miR-524-3p, hsa-miR-519c-3p, hsa-miR-641, hsa-miR-373-3p, hsa-miR-548u, hsa-miR-20b-3p, hsa-miR-3123, hsa-miR-519a-3p, hsa-miR-520c-3p, hsa-miR-526b-3p, hsa-miR-302d-3p, hsa-miR-922, hsa-miR-519d-3p, hsa-miR-186-3p, hsa-miR-20a-3p, hsa-miR-877-3p, hsa-miR-323b-3p, hsa-miR-93-3p, hsa-miR-181a-3p, hsa-miR-603, hsa-miR-520d-3p, hsa-miR-519e-3p, hsa-miR-17-3p,
hsa-miR-29b-2-5p, hsa-miR-515-3p, hsa-miR-520f-3p, hsa-miR-106a-3p, hsa-miR-106b-3p, hsa-miR-520b-3p, hsa-miR-519b-3p

microRNA set: MLXIP
